MP_INCREASED_CIRCULATING_PROGESTERONE_LEVEL
Mus musculus, MSigDB 2026.2.Mm, Mammalian Phenotype Ontology

increased blood concentration of the antiestrogenic steroid released by the corpus luteum that stimulates the uterus to prepare for pregnancy

Exact source: MP:0005186

Members (12):
Hpgd Nos3 Clock Ptgs1 Tnfaip3 Ldoc1 Akr1c18 Akr1b7 Cbs Gnrh1 Mboat4 Hsd17b3
